Organism: Homo sapiens
Source: miEAA, NPInter precursor

microRNAs (3):
hsa-mir-320a, hsa-mir-411, hsa-mir-194-2

microRNA set: NONHSAG004029
